Compound: Medetomidine HCl
Species: Homo sapiens
Database: DSigDB
Evidence: PubChem bioassay activity

Targets (3):
- AHR (aryl hydrocarbon receptor): Potency 11.8832 uM; AhR Potency (uM) 11.8832 uM
- CYP19A1 (cytochrome P450 family 19 subfamily A member 1): Potency 29.8493 uM
- TDP1 (tyrosyl-DNA phosphodiesterase 1): Potency 26.6086 uM
